microRNA set: INSIG1
Species: Homo sapiens
Database: miEAA, NPInter mature

microRNAs (192):
hsa-miR-100-5p, hsa-miR-106b-3p, hsa-miR-10b-3p, hsa-miR-1178-3p, hsa-miR-1206, hsa-miR-1229-3p, hsa-miR-124-3p, hsa-miR-1246, hsa-miR-1251-5p, hsa-miR-1261, hsa-miR-127-3p, hsa-miR-1270, hsa-miR-1271-5p, hsa-miR-1284, hsa-miR-1285-3p, hsa-miR-1293, hsa-miR-130a-3p, hsa-miR-130b-3p, hsa-miR-132-3p, hsa-miR-1323, hsa-miR-139-3p, hsa-miR-141-3p, hsa-miR-144-3p, hsa-miR-145-3p, hsa-miR-154-3p,
hsa-miR-15a-3p, hsa-miR-16-2-3p, hsa-miR-181a-3p, hsa-miR-181b-5p, hsa-miR-181c-3p, hsa-miR-181d-5p, hsa-miR-182-3p, hsa-miR-183-3p, hsa-miR-185-3p, hsa-miR-187-3p, hsa-miR-193b-3p, hsa-miR-194-5p, hsa-miR-195-3p, hsa-miR-196a-3p, hsa-miR-19a-3p, hsa-miR-19b-1-5p, hsa-miR-202-3p, hsa-miR-203a-3p, hsa-miR-2052, hsa-miR-208a-3p, hsa-miR-208b-3p, hsa-miR-21-3p, hsa-miR-210-3p, hsa-miR-2115-3p, hsa-miR-212-3p,
hsa-miR-218-1-3p, hsa-miR-218-2-3p, hsa-miR-219a-1-3p, hsa-miR-22-3p, hsa-miR-221-3p, hsa-miR-222-3p, hsa-miR-2355-5p, hsa-miR-24-2-5p, hsa-miR-25-3p, hsa-miR-27a-3p, hsa-miR-27b-3p, hsa-miR-28-3p, hsa-miR-29a-3p, hsa-miR-29b-1-5p, hsa-miR-29b-2-5p, hsa-miR-29c-3p, hsa-miR-300, hsa-miR-301a-3p, hsa-miR-301b-3p, hsa-miR-30a-3p, hsa-miR-30d-3p, hsa-miR-30e-3p, hsa-miR-3119, hsa-miR-3121-3p, hsa-miR-3128,
hsa-miR-3145-3p, hsa-miR-3155a, hsa-miR-3163, hsa-miR-3167, hsa-miR-3183, hsa-miR-32-3p, hsa-miR-323b-3p, hsa-miR-330-3p, hsa-miR-335-3p, hsa-miR-337-3p, hsa-miR-340-3p, hsa-miR-342-3p, hsa-miR-34b-3p, hsa-miR-34c-3p, hsa-miR-363-3p, hsa-miR-3666, hsa-miR-367-3p, hsa-miR-369-3p, hsa-miR-371a-3p, hsa-miR-373-3p, hsa-miR-375-3p, hsa-miR-379-3p, hsa-miR-381-3p, hsa-miR-384, hsa-miR-411-3p,
hsa-miR-421, hsa-miR-4262, hsa-miR-4263, hsa-miR-4282, hsa-miR-4284, hsa-miR-4289, hsa-miR-4294, hsa-miR-4295, hsa-miR-4302, hsa-miR-4306, hsa-miR-4311, hsa-miR-4317, hsa-miR-4325, hsa-miR-4326, hsa-miR-4327, hsa-miR-4330, hsa-miR-452-3p, hsa-miR-454-3p, hsa-miR-455-3p, hsa-miR-4782-3p, hsa-miR-484, hsa-miR-485-3p, hsa-miR-486-3p, hsa-miR-487a-3p, hsa-miR-489-3p,
hsa-miR-493-3p, hsa-miR-495-3p, hsa-miR-496, hsa-miR-499a-3p, hsa-miR-500a-3p, hsa-miR-502-3p, hsa-miR-507, hsa-miR-508-3p, hsa-miR-509-3p, hsa-miR-513a-3p, hsa-miR-520d-3p, hsa-miR-524-3p, hsa-miR-532-3p, hsa-miR-543, hsa-miR-548a-3p, hsa-miR-548b-3p, hsa-miR-548c-3p, hsa-miR-548d-3p, hsa-miR-548e-3p, hsa-miR-548f-3p, hsa-miR-548o-3p, hsa-miR-548p, hsa-miR-548u, hsa-miR-548v, hsa-miR-548x-3p,
hsa-miR-555, hsa-miR-556-3p, hsa-miR-557, hsa-miR-568, hsa-miR-570-3p, hsa-miR-573, hsa-miR-576-3p, hsa-miR-577, hsa-miR-578, hsa-miR-579-3p, hsa-miR-587, hsa-miR-589-3p, hsa-miR-591, hsa-miR-599, hsa-miR-605-5p, hsa-miR-607, hsa-miR-616-3p, hsa-miR-624-3p, hsa-miR-627-5p, hsa-miR-628-3p, hsa-miR-639, hsa-miR-641, hsa-miR-655-3p, hsa-miR-656-3p, hsa-miR-659-3p,
hsa-miR-665, hsa-miR-6766-3p, hsa-miR-7-1-3p, hsa-miR-7-2-3p, hsa-miR-708-3p, hsa-miR-767-3p, hsa-miR-873-5p, hsa-miR-876-3p, hsa-miR-888-3p, hsa-miR-891b, hsa-miR-9-3p, hsa-miR-924, hsa-miR-92a-1-5p, hsa-miR-92b-3p, hsa-miR-93-3p, hsa-miR-942-5p, hsa-miR-96-3p
